# CDP-diacylglycerol biosynthesis

Organism: Homo sapiens
Source: HumanCyc, ConsensusPathDB

Genes (22):
- GK (glycerol kinase)
- GK5 (glycerol kinase 5)
- MBOAT2 (membrane bound glycerophospholipid O-acyltransferase 2)
- MBOAT7 (membrane bound acylglycerophosphatidylinositol O-acyltransferase MBOAT7)
- AGPAT2 (1-acylglycerol-3-phosphate O-acyltransferase 2)
- GK2 (glycerol kinase 2)
- GPAM (glycerol-3-phosphate acyltransferase, mitochondrial)
- GPAT3 (glycerol-3-phosphate acyltransferase 3)
- GPAT2 (glycerol-3-phosphate acyltransferase 2, mitochondrial)
- LPCAT3 (lysophosphatidylcholine acyltransferase 3)
- CDS2 (CDP-diacylglycerol synthase 2)
- AGPAT4 (1-acylglycerol-3-phosphate O-acyltransferase 4)
- ABHD5 (abhydrolase domain containing 5, lysophosphatidic acid acyltransferase)
- LCLAT1 (lysocardiolipin acyltransferase 1)
- MBOAT1 (membrane bound glycerophospholipid O-acyltransferase 1)
- GPAT4 (glycerol-3-phosphate acyltransferase 4)
- AGPAT5 (1-acylglycerol-3-phosphate O-acyltransferase 5)
- AGPAT1 (1-acylglycerol-3-phosphate O-acyltransferase 1)
- LPCAT4 (lysophosphatidylcholine acyltransferase 4)
- GK3 (glycerol kinase 3)
- CDS1 (CDP-diacylglycerol synthase 1)
- AGPAT3 (1-acylglycerol-3-phosphate O-acyltransferase 3)
